Gene list: siah1
Species: Homo sapiens
Database: Harmonizome dataset GeneRIF Biological Term Annotations
Description: siah E3 ubiquitin protein ligase 1. This gene encodes a protein that is a member of the seven in absentia homolog (SIAH) family. The protein is an E3 ligase and is involved in ubiquitination and proteasome-mediated degradation of specific proteins. The activity of this ubiquitin ligase has been implicated in the development of certain forms of Parkinson's disease, the regulation of the cellular response to hypoxia and induction of apoptosis. Alternative splicing results in several additional transcript variants, some encoding different isoforms and others that have not been fully characterized. [provided by RefSeq, Jul 2008] (NCBI Entrez Gene Database, 6477)
Set type: biological term
Association: gene-biological term associations from literature-supported statements describing functions of genes
Measurement: association by literature curation

Genes (28):
UBE2L6, SNCA, KIF22, SIAH2, ATM, TLR4, CTNNB1, AFF1, PKD1, GAPDH, HIPK2, BCL2L11, COPS5, MAP3K5, USP19, PEG10, ATR, SNCAIP, CACYBP, SIAH1, HIF1AN, KMT2A, PHC2, FLT3, TP53,
E2F1, ELL2, EEF1D
